sulfate transmembrane transporter activity
Sus scrofa, Gene Ontology annotations

Enables the transfer of sulfate ions, SO4(2-), from one side of a membrane to the other.

Identifier: GO:0015116
Synonyms: sulphate transporter activity
Parent terms: is a sulfur compound transmembrane transporter activity
Child terms with annotated genes: secondary active sulfate transmembrane transporter activity (10)
Aspect: molecular function
Evidence codes: IBA biological aspect of ancestor; IEA electronic annotation

Genes annotated directly: enables, IBA (8):
- SLC26A6 (solute carrier family 26 member 6)
- SLC26A10 (solute carrier family 26 member 10)
- SLC25A10 (solute carrier family 25 member 10)
- SLC26A9 (solute carrier family 26 member 9)
- SLC26A5 (solute carrier family 26 member 5)
- SLC26A3 (solute carrier family 26 member 3)
- SLC26A4 (solute carrier family 26 member 4)
- SLC26A11 (solute carrier family 26 member 11)

Genes annotated directly: enables, IBA; IEA (4):
SLC26A8 SLC26A7 SLC26A2 SLC26A1

Further genes annotated to more specific terms (2):
- SLC13A1 (solute carrier family 13 member 1)
- UCP2 (uncoupling protein 2)
